Organism: Homo sapiens
Source: Human Protein Atlas

Genes (3):
- GMPR2 (guanosine monophosphate reductase 2)
- GMPR (guanosine monophosphate reductase)
- URAD (ureidoimidazoline (2-oxo-4-hydroxy-4-carboxy-5-) decarboxylase)

Gene class: Purine metabolism
